Compound: LAVENDUSTIN C
Species: Homo sapiens
Database: DGIdb

Targets (6):
- EHMT2 (euchromatic histone lysine methyltransferase 2): DTC
- FEN1 (flap structure-specific endonuclease 1): DTC
- KDM4A (lysine demethylase 4A): DTC
- POLI (DNA polymerase iota): DTC
- POLK (DNA polymerase kappa): DTC
- RGS12 (regulator of G protein signaling 12): DTC
